Relations of Homo sapiens LRRC3 in curated interaction databases, through Pathway Commons

LRRC3 interacts with ADAM17 (IntAct/BioGRID) [PMID 28514442, 33961781]; ADAM2 (IntAct/BioGRID) [PMID 28514442, 33961781]; ADAM21 (IntAct/BioGRID) [PMID 28514442, 33961781]; CHST6 (IntAct/BioGRID) [PMID 28514442, 33961781]; CLEC12B (BioGRID) [PMID 33961781]; GALNT13 (IntAct/BioGRID) [PMID 28514442, 33961781]; HPN (BioGRID) [PMID 33961781]; KLRC3 (BioGRID) [PMID 33961781]; LRRC52 (BioGRID) [PMID 33961781]; MPPE1 (IntAct/BioGRID) [PMID 28514442, 33961781]; NCEH1 (IntAct/BioGRID) [PMID 28514442, 33961781]; NCK1 (IntAct) [PMID 17474147]; SCNN1D (IntAct/BioGRID) [PMID 28514442, 33961781]; SEPTIN9 (IntAct/BioGRID) [PMID 30021884]; TAS1R2 (BioGRID) [PMID 33961781]; TAS1R3 (BioGRID) [PMID 33961781]; TLR9 (BioGRID) [PMID 33961781]; TMEM106A (BioGRID) [PMID 33961781].